Organism: Homo sapiens
Source: Harmonizome dataset WikiPathways Pathways 2014
Set type: pathway

Genes (15):
G6PD, GAPDH, GPI, GPT, HK1, LDHA, PFKP, PGAM1, PGK1, PGK2, SLC2A1, SLC2A2, SLC2A4, TALDO1, TPI1

Gene set: Cori Cycle(Homo sapiens)
Link: http://www.wikipathways.org/instance/WP1946_r79691
